negative regulation of protein localization to cell cortex
Mus musculus, Gene Ontology annotations

Any process that stops, prevents or reduces the frequency, rate or extent of protein localization to cell cortex.

Identifier: GO:1904777
Synonyms: down regulation of protein localisation to cell cortex; down regulation of protein localization to cell cortex; down-regulation of protein localisation to cell cortex; down-regulation of protein localization to cell cortex; downregulation of protein localisation to cell cortex; downregulation of protein localization to cell cortex
Parent terms: is a negative regulation of protein localization to cell periphery; is a regulation of protein localization to cell cortex
Regulates: negatively regulates protein localization to cell cortex
Aspect: biological process
Evidence codes: IEA electronic annotation; ISO sequence orthology; ISS sequence or structural similarity

Genes annotated directly (1):
- Sapcd2 (suppressor APC domain containing 2): involved in, ISS; IEA; ISO
